Global developmental delay-visual anomalies-progressive cerebellar atrophy-truncal hypotonia syndrome ORPHA:480898
Homo sapiens, Enrichr library Orphanet Augmented 2021

Set type: genes associated with a disease
Resource: http://www.orphadata.org/

Genes (101):
- HEATR1 (HEAT repeat containing 1)
- UGGT1 (UDP-glucose glycoprotein glucosyltransferase 1)
- GCN1 (GCN1 activator of EIF2AK4)
- ARMC9 (armadillo repeat containing 9)
- PSMD1 (proteasome 26S subunit, non-ATPase 1)
- UBE3C (ubiquitin protein ligase E3C)
- ACACA (acetyl-CoA carboxylase alpha)
- GANAB (glucosidase II alpha subunit)
- EIF2AK4 (eukaryotic translation initiation factor 2 alpha kinase 4)
- TMEM237 (transmembrane protein 237)
- RPL7L1 (ribosomal protein L7 like 1)
- POMT2 (protein O-mannosyltransferase 2)
- POLR1A (RNA polymerase I subunit A)
- TTL (tubulin tyrosine ligase)
- IARS1 (isoleucyl-tRNA synthetase 1)
- DCBLD2 (discoidin, CUB and LCCL domain containing 2)
- COPA (coat protein complex I subunit alpha)
- EMC1 (ER membrane protein complex subunit 1)
- SCD (stearoyl-CoA desaturase)
- GTF3C4 (general transcription factor IIIC subunit 4)
- TSR1 (TSR1 ribosome maturation factor)
- EARS2 (glutamyl-tRNA synthetase 2, mitochondrial)
- LARP1 (La ribonucleoprotein 1, translational regulator)
- EIF4G1 (eukaryotic translation initiation factor 4 gamma 1)
- IPO5 (importin 5)
- TNPO1 (transportin 1)
- EPRS1 (glutamyl-prolyl-tRNA synthetase 1)
- COA7 (cytochrome c oxidase assembly factor 7)
- GTF3C1 (general transcription factor IIIC subunit 1)
- GSTCD (glutathione S-transferase C-terminal domain containing)
- MBTPS2 (membrane bound transcription factor peptidase, site 2)
- SSR3 (signal sequence receptor subunit 3)
- DYNC1H1 (dynein cytoplasmic 1 heavy chain 1)
- HUWE1 (HECT, UBA and WWE domain containing E3 ubiquitin protein ligase 1)
- GART (phosphoribosylglycinamide formyltransferase, phosphoribosylglycinamide synthetase, phosphoribosylaminoimidazole synthetase)
- PFAS (phosphoribosylformylglycinamidine synthase)
- DHX33 (DEAH-box helicase 33)
- UTP20 (UTP20 small subunit processome component)
- MEGF8 (multiple EGF like domains 8)
- MAP4 (microtubule associated protein 4)
- TUBB (tubulin beta class I)
- PLXNA1 (plexin A1)
- URB1 (URB1 ribosome biogenesis factor)
- NUP188 (nucleoporin 188)
- MCFD2 (multiple coagulation factor deficiency 2, ER cargo receptor complex subunit)
- B3GALNT2 (beta-1,3-N-acetylgalactosaminyltransferase 2)
- BMS1 (BMS1 ribosome biogenesis factor)
- CLCC1 (chloride channel CLIC like 1)
- NUP155 (nucleoporin 155)
- CANX (calnexin)
- CAPRIN1 (cell cycle associated protein 1)
- HACD3 (3-hydroxyacyl-CoA dehydratase 3)
- DDB1 (damage specific DNA binding protein 1)
- GPR161 (G protein-coupled receptor 161)
- KPNA6 (karyopherin subunit alpha 6)
- P3H1 (prolyl 3-hydroxylase 1)
- UBFD1 (ubiquitin family domain containing 1)
- POLR3A (RNA polymerase III subunit A)
- HSP90AB1 (heat shock protein 90 alpha family class B member 1)
- POFUT1 (protein O-fucosyltransferase 1)
- STT3A (STT3 oligosaccharyltransferase complex catalytic subunit A)
- LARS2 (leucyl-tRNA synthetase 2, mitochondrial)
- SLC39A14 (solute carrier family 39 member 14)
- POMGNT1 (protein O-linked mannose N-acetylglucosaminyltransferase 1 (beta 1,2-))
- ICMT (isoprenylcysteine carboxyl methyltransferase)
- LETM1 (leucine zipper and EF-hand containing transmembrane protein 1)
- HYOU1 (hypoxia up-regulated 1)
- FKTN (fukutin)
- TP53BP1 (tumor protein p53 binding protein 1)
- RCN1 (reticulocalbin 1)
- FOXRED2 (FAD dependent oxidoreductase domain containing 2)
- EXTL2 (exostosin like glycosyltransferase 2)
- CAD (carbamoyl-phosphate synthetase 2, aspartate transcarbamylase, and dihydroorotase)
- XPO5 (exportin 5)
- GALNT2 (polypeptide N-acetylgalactosaminyltransferase 2)
- FKBP14 (FKBP prolyl isomerase 14)
- PDCD11 (programmed cell death 11)
- CLTC (clathrin heavy chain)
- PRKDC (protein kinase, DNA-activated, catalytic subunit)
- LRPPRC (leucine rich pentatricopeptide repeat containing)
- ABL2 (ABL proto-oncogene 2, non-receptor tyrosine kinase)
- EXT2 (exostosin glycosyltransferase 2)
- WDR12 (WD repeat domain 12)
- CALU (calumenin)
- DDX19A (DEAD-box helicase 19A)
- ABCF2 (ATP binding cassette subfamily F member 2)
- FAF2 (Fas associated factor family member 2)
- LARS1 (leucyl-tRNA synthetase 1)
- IPO9 (importin 9)
- CKAP5 (cytoskeleton associated protein 5)
- NOMO1 (NODAL modulator 1)
- IPO7 (importin 7)
- POLR3D (RNA polymerase III subunit D)
- MTHFD1L (methylenetetrahydrofolate dehydrogenase (NADP+ dependent) 1 like)
- HDLBP (high density lipoprotein binding protein)
- AARS1 (alanyl-tRNA synthetase 1)
- KIF7 (kinesin family member 7)
- BPNT2 (3'(2'), 5'-bisphosphate nucleotidase 2)
- TARS1 (threonyl-tRNA synthetase 1)
- SF3B3 (splicing factor 3b subunit 3)
- XPOT (exportin for tRNA)
